# MAP3K14

Organism: Homo sapiens
Source: Harmonizome dataset KEA Substrates of Kinases
Set type: kinase
Association: substrate-kinase associations from low-throughput or high-throughput phosphoproteomics data
Measurement: association by data aggregation

mitogen-activated protein kinase kinase kinase 14. This gene encodes mitogen-activated protein kinase kinase kinase 14, which is a serine/threonine protein-kinase. This kinase binds to TRAF2 and stimulates NF-kappaB activity. It shares sequence similarity with several other MAPKK kinases. It participates in an NF-kappaB-inducing signalling cascade common to receptors of the tumour-necrosis/nerve-growth factor (TNF/NGF) family and to the interleukin-1 type-I receptor. [provided by RefSeq, Jul 2008] (NCBI Entrez Gene Database, 9020)

Genes (11):
BIRC3, CHUK, IKBKB, MAP3K1, MAPK3, MLXIPL, NCK1, NFKB2, NFKBIA, TIMM50, WASF1

Link: http://www.ncbi.nlm.nih.gov/gene/9020
